Set: viral replication complex
Species: Homo sapiens
Database: Harmonizome dataset COMPARTMENTS Text-mining Protein Localization Evidence Scores
Description: Specific locations and structures in the virus infected cell involved in replicating the viral genome. (Gene Ontology, GO_0019034)
Set type: cellular component
Association: protein-cellular component associations from automated text-mining of biomedical literature
Measurement: association by text-mining

Genes (502):
CD4, HBE1, CCR5, IFNA1, KRAS, RAF1, APOBEC3G, RIGI, TLR3, CXCL10, IRF3, TAT, TNF, MX1, CCL3, IFNA2, ERVW-1, IL2, CD38, CARTPT, STAT1, TLR7, SH2D3A, TP53, PPIA,
RNASEL, SH2D3C, BST2, HLA-B, MAVS, DDX19B, CCL5, PSIP1, HLA-A, TRIM5, IRF7, ACOT1, BCKDHB, DUT, ISG20, EIF2S1, PRF1, IL6, IFNB1, CCL2, STAT2, TERT, CCNT1, CD209, CSF2,
ISG15, IL10, TLR9, IL7R, SAMHD1, GYPC, HLA-C, OAS1, CUL5, IL1B, CD79A, PRKN, ACKR1, CDK9, DICER1, EFNA5, GLB1, IFIT1, IFIT2, USP18, CXCR3, CD27, SOS1, CCR7, IFNL3,
PML, MYD88, ATM, TNFSF10, FOXP3, CCL4, TICAM2, DAXX, CXCL8, TLR2, CDA, ICAM1, FASLG, HCK, CD40LG, IRF1, HCFC1, HLA-E, CD69, CD46, MRE11, CD81, CD3D, IFITM3, NFKBIA,
NTSR1, PDGFB, AKT1, GZMB, APOBEC3D, GZMA, CDK2, CXCR4, PPP1R15A, SP100, CCL4L2, IL24, CCL13, UNG, CCL4L1, CD86, FKBP9, IFNAR2, HBZ, FKBP6, FKBP7, CASP3, FKBP3, CTLA4, CREB1,
IFITM1, CD276, IL4, IFNA17, PTBP1, ACBD3, PVR, TLR4, KIR3DL1, PCBP2, ATG5, CD40, PLP2, SRC, ICAM3, IL18, FAM111A, BEAN1, BECN1, TBK1, TLR8, AGO2, CXCL9, CD34, CD80,
DDB1, GOT1, LCK, JUN, GSTA3, IL15, ATRIP, GSTA2, GSTA4, IFNAR1, GSTA1, FKBP10, DHX58, FKBP5, XPO1, FKBP2, CDSN, ILF3, CENPV, SRSF1, ZCCHC7, CTRL, IFNA21, KNTC1, IRF9,
RNASEH2A, IL1A, CCR2, MMP11, SH3BP5, IFIT3, IDO1, PTGS2, CREBBP, PPIG, IL7, ALB, KLRC1, TRIM22, SOCS3, GOT2, HSPA4, CD68, CCR3, C1QTNF12, POLR3GL, COLQ, ATAD2, NUCLEOLIN, STAT3,
IL17A, IFNL2, CXADR, IFI35, TSPO, TRAF6, B3GAT1, GPR15, CXCR2, RAG2, KIR2DL2, ANKRD30A, ZNF134, TBC1D22B, TOR3A, EEF1AKMT2, NXF1, ZNF17, ACE2, BAX, EIF4G1, CLEC4M, MOV10, CDKN1A, MTOR,
ELOC, LIG4, TCF3, RELA, PPBPP1, USH2A, WARS1, TGFB1, IFI16, PASD1, RAD50, HSP90AA1, ZNF35, METTL9, TAX1BP1, LGALS4, STING1, PCNA, TNFRSF1A, RALA, IL18BP, EIF4EBP1, NECTIN1, PABPC1, RTRAF,
PALS2, B2M, MED11, TNFRSF14, SLC5A5, TRIM25, PTPN2, HSPA8, KLRD1, BATF, CASP8, DDX6, G3BP1, CD83, RXRA, IFNL1, HDAC1, LAMP1, ITGAM, H2AX, CCR6, ARPP21, IFIT1B, SLPI, CBLL1,
TYK2, TSG101, CD19, CPSF1, FASN, IL2RA, AGFG1, CXCL1, KPNA2, NELFCD, TNPO3, NFIC, ERN1, RNF26, TOPBP1, BCL2L1, KPNA5, DEFB1, PELI1, MRPL1, FURIN, LTA, UNC93B1, NOS2, TMEM11,
MIR223, CUL2, ATF5, RIPK1, NLRX1, SP1, JAK1, NFIA, TRAF3, BIRC5, ELOB, FKBP4, CHEK1, ACTG1, FKBP8, DNAH8, UBP1, UPRT, CDKN2A, IL12RB1, MDK, TYMS, COPS6, CDK1, RAB18,
MGAM, CD52, ZNF175, PDZK1IP1, LAMTOR5, CXCL2, ANP32B, PILRA, HNF1A, CCL22, STN1, NCAM1, HNRNPM, REXO2, SHE, TRIM62, DNAJB1, DDX5, AP1M2, APOBEC3B, CXCR5, IL22, AP2M1, PTPA, PPP2R3C,
ANXA5, HNRNPUL1, AGO1, KAT2B, CCND3, TAOK3, LGALS9, LGALS7, APOBEC3H, USP7, KIR3DL2, CAMKV, LIG1, CCR1, CD74, EIF4E, KHSRP, IFNG, FAIM, NFIX, PPP1CA, PID1, TBC1D22A, CD160, SCARB1,
LIG3, SRY, TOP2B, PI4KB, ABHD2, RETREG1, IL23A, TNFRSF1B, EIF2AK2, TRIM15, ATF6, AHCY, C11orf40, TRIM56, CARD17P, MANEA, KLRK1, PRAMEF20, XBP1, EIF2AK4, REV3L, PCBP1, DTYMK, DDX3X, RMND5A,
PDE6D, YY1, TIA1, ZCRB1, RPA2, NDRG3, CDK4, HNRNPC, RAD51D, TBX21, ATRX, APOBEC3C, ZBED1, NAIF1, MDM2, DDA1, PRMT6, FGL2, APOBEC4, CIITA, BMAL1, SLC10A3, CCL21, MAP3K2, PAK2,
CCL19, CLEC4C, KLK10, RBPJ, ZNF185, ADA, NMT2, OASL, PPIB, ANOS1, MANEAL, ZNF165, SQSTM1, TNK1, MED27, MX2, SFTPD, CWC15, CCNB1, NUPR1, DNTT, MAPK8, XPO5, DEFB4A, HNRNPDL,
HDAC9, PI4KA, SIGLEC7, CASP7, PPP6R1, PDLIM7, ASCC3, EP400, CXXC5, MRAP, F2, CCL8, TMC6, SAV1, DDX56, MKNK1, POLA1, HNRNPK, IFNA8, DDX1, LILRB1, DCAF1, CR1, LSM1, CCL7,
TRIM69, CD70, INS, CD1D, PDLIM5, PPP6R3, SZRD1, ZHX2, NRBP1, DCT, CXCL12, PDCD1, NAGS, S100A8, UBXN1, RP9, NFIB, GPR183, NECTIN2, EGFR, TLR10, CCND1, IL3, CISH, CXCL11,
MYBL2, REL
